Organism: Homo sapiens
Source: DSigDB
Evidence: approved drug, ChEMBL activity

Targets (7):
- ATAD5 (ATPase family AAA domain containing 5): Potency 2058.8 nM
- CYP1A2 (cytochrome P450 family 1 subfamily A member 2): AC50 63.1 nM
- CYP3A4 (cytochrome P450 family 3 subfamily A member 4): AC50 5011.87 nM; Potency 631.0 nM; Potency 5011.9 nM
- DHODH (dihydroorotate dehydrogenase (quinone))
- HTT (huntingtin): Potency 316.2 nM
- RAB9A (RAB9A, member RAS oncogene family): Potency 1412.5 nM
- SMN2 (survival of motor neuron 2, centromeric): Potency 15848.9 nM; Potency 14125.4 nM; Potency 7079.5 nM; Potency 11220.2 nM

Compound: leflunomide
